SW1417_LARGE_INTESTINE
Homo sapiens, Harmonizome dataset CCLE Cell Line Proteomics

Colon Adenocarcinoma cell line (Cancer Cell Line Encyclopedia)

Link: https://depmap.org/portal/cell_line/SW1417_LARGE_INTESTINE
Set type: cell line
Association: gene-cell line associations by differential expression of genes across cell lines
Measurement: protein expression by mass spectrometry

Genes (305):
ZNF746, ROBO1, AKTIP, CHKB, ISG20, DCAF16, TASP1, BBC3, OGFRL1, OTUD7B, ALDH1A1, NIPSNAP2, UBE2N, GSTM4, TENM2, STK32C, MFSD11, UBQLN1, SERPINF1, BLTP1, DENND6A, RBM42, GALNS, CASKIN1, A1CF,
TCTN3, MTA3, KLHDC2, ANKRD13D, RAD51AP1, CTNNAL1, CPLX1, WTAP, SNRNP35, CDC123, PAPSS2, PUF60, FADS1, CDC42, COPZ1, PPP1R14C, HSPA4, CACNA2D1, PCDHGB2, ENAH, SAXO6, RNF126, TPM3, CHRNE, SKI,
DYNLRB1, PXN, SF3B3, PPIP5K1, PXMP2, ZMYND8, C15orf40, VIPAS39, CDC37, CNIH4, TUSC3, ELL2, NELFCD, SORD, P3H1, FEZ2, UBA52, MSMO1, FOXM1, COMMD8, XPO7, ALDH6A1, HSD17B8, CEP295, PPP1R12C,
IDE, EXOSC10, RPA1, TCEA2, TPM2, PGAP1, FMNL3, ZNF335, BCAT2, IDI1, TUBA3C, PPP2R5B, MRPS9, SPP1, DLG5, CCDC25, BRK1, SLC18A1, DIP2C, DOCK2, TMEM167B, SNX24, FXR2, RBM27, SPRR3,
IVL, PRKCQ, CHTOP, PEX14, NUP107, VARS1, RYBP, MRPS5, VRK1, HNRNPH1, OSTC, SEPTIN5, PPP2CA, LCP2, MRTFB, PSG1, OGDHL, STX4, EIF5A, RAB3A, SPARC, ITFG2, RNASEH2A, BIRC6, SMG5,
SEC16A, MAD1L1, HLA-A, S100PBP, PRPF3, MVB12A, UBQLN4, SCN11A, MED29, RRAGB, PCTP, RPL8, IRF2BPL, ZNF444, HYCC1, ACSL6, FN1, KDF1, SEPTIN10, ANKRD30A, STRN3, GDF1, PSMA6, PPP2R1B, TFPI2,
CCDC43, PYURF, RHOA, SIX5, SRCIN1, PRDX1, POLD1, PANX1, KIF23, RANBP9, KIF7, HDGFL2, ELMO1, DCAF7, INA, DSG2, ZSCAN26, GIT2, TULP3, RPS6KB1, SIAH1, COL18A1, CTSA, DNAJC3, EIF5,
UCKL1, CBX2, GPBP1L1, VPS37C, TRIM25, FAM120B, NR3C1, LMAN2, CCDC28A, PPP2R2A, ZFYVE16, HSPA4L, GIGYF2, APBB1IP, BID, TNS1, ALCAM, GCHFR, FLOT2, H2AZ2, SP4, OVCA2, MICOS13, ING4, CDC5L,
PSMD1, WDR53, SOX5, ERAL1, THTPA, NAGA, WRAP73, PRPF18, ERICH1, RHBDD1, MTRF1L, FYRD1, GABPB1, CHSY1, MMUT, DGKD, NCKIPSD, PRUNE1, SPRYD3, ATE1, CLCC1, SLC16A7, PSME1, SKP1, RPL7,
PPIL4, CRTAP, AFTPH, TRIM11, ABCB1, AIMP2, MAP3K11, ALKBH4, RAB38, ARFGEF1, RAB20, RBM26, PFKP, L3HYPDH, ARHGAP17, SP140, RMC1, ANKRD49, NT5DC2, UAP1, RBIS, RAB15, CRTC1, MICAL3, ARL3,
PDLIM4, OSBPL11, METTL1, ZC3HAV1, HECA, RNPEP, BCKDHB, VAMP7, LRIG3, CPNE2, TMEM131L, PARP4, GSE1, CDCA2, CLDN1, AP2S1, ITPKA, KITLG, NKAPD1, CCDC124, RPS15A, MTBP, EIF4G2, PEBP1, BICRA,
DYNC2H1, IKZF2, RPL13, CDK1, HLA-DPA1, ZFYVE21, ZNF580, SIAE, BCKDK, RAB3D, PIGH, HNRNPU, SYNRG, LUC7L3, ZBTB2, PSMB4, RAB32, DPAGT1, PRKAR1B, POP5, S100P, PSMB3, SNRPD3, RTN3, ZCCHC17,
LZTFL1, CPVL, MOCOS, GRPEL1, USP34
